Pathway: PDGFR-alpha signaling pathway
Species: Mus musculus
Database: NCI-Nature Pathway Interaction Database, Enrichment Map gene sets
Note: members projected from human orthologs

Genes (20):
- Cav1 (caveolin 1, caveolae protein)
- Cav3 (caveolin 3)
- Crk (Crk proto-oncogene, adaptor protein)
- Crkl (Crk like proto-oncogene, adaptor protein)
- Elk1 (ETS transcription factor ELK1)
- Fos (Fos proto-oncogene, AP-1 transcription factor subunit)
- Grb2 (growth factor receptor bound protein 2)
- Itgav (integrin alpha V)
- Jak1 (Janus kinase 1)
- Jun (Jun proto-oncogene, AP-1 transcription factor subunit)
- Pdgfra (platelet derived growth factor receptor, alpha polypeptide)
- Pik3ca (phosphatidylinositol-4,5-bisphosphate 3-kinase catalytic subunit alpha)
- Pik3r1 (phosphoinositide-3-kinase regulatory subunit 1)
- Plcg1 (phospholipase C, gamma 1)
- Rapgef1 (Rap guanine nucleotide exchange factor (GEF) 1)
- Shb (src homology 2 domain-containing transforming protein B)
- Shc1 (src homology 2 domain-containing transforming protein C1)
- Shf (Src homology 2 domain containing F)
- Sos1 (SOS Ras/Rac guanine nucleotide exchange factor 1)
- Srf (serum response factor)
